Organism: Mus musculus
Source: Mouse Genome Informatics, Mammalian Phenotype annotations of single-gene genotypes

Genes whose perturbation gives this phenotype (121):
- Aff1 (AF4/FMR2 family, member 1): Aff1<tm1Cim>/Aff1<tm1Cim> PMID:10887138
- Agtpbp1 (ATP/GTP binding protein 1): Agtpbp1<atms>/Agtpbp1<atms> PMID:12787314
- Atm (ataxia telangiectasia mutated): Atm<tm1Led>/Atm<tm1Led> PMID:8917548; Atm<tm1Mfl>/Atm<tm1Mfl> PMID:11389091; Atm<m6Btlr>/Atm<m6Btlr>; 1 more
- Bad (BCL2-associated agonist of cell death): Bad<tm1Meg>/Bad<tm1Meg> PMID:12431371
- Bcl10 (B cell leukemia/lymphoma 10): Bcl10<tm1Mak>/Bcl10<tm1Mak> PMID:11163238
- Bcl11a (BCL11 transcription factor A): Bcl11a<tm1Ngc>/Bcl11a<+> PMID:23230003
- Bcl11b (B cell leukemia/lymphoma 11B): Bcl11b<tm1Jpk>/Bcl11b<tm1Jpk> PMID:12717433
- Bcl2 (B cell leukemia/lymphoma 2): Bcl2<tm1Dlo>/Bcl2<tm1Dlo> PMID:8170972
- Cadm1 (cell adhesion molecule 1): Cadm1<Gt(Ayu21-W34)Imeg>/Cadm1<Gt(Ayu21-W34)Imeg> PMID:22084409
- Card11 (caspase recruitment domain family, member 11): Card11<tm1Litt>/Card11<tm1Litt> PMID:12867038; Card11<M7Btlr>/Card11<M7Btlr>
- Cbfb (core binding factor beta): Cbfb<tm2.1Spe>/Cbfb<tm2.1Spe> PMID:16940420; Cbfb<tm1Spe>/Cbfb<tm2.1Spe> PMID:16940420
- Cbl (Cbl proto-oncogene): Cbl<tm1Ddlb>/Cbl<tm2Wlan> PMID:16211006
- Ccr9 (C-C motif chemokine receptor 9): Ccr9<tm1.1Mal>/Ccr9<tm1.1Mal> PMID:11675330; Ccr9<tm1Ccb>/Ccr9<tm1Ccb> PMID:15484191
- Cd247 (CD247 antigen): Cd247<tm1Mhu>/Cd247<tm1Mhu> PMID:8223495; Cd247<tm1Mal>/Cd247<tm1Mal> PMID:8223444; Cd247<tm1Mal>/Cd247<tm1Mal> PMID:7520000; 1 more
- Cd3e (CD3 antigen, epsilon polypeptide): Cd3e<tm1.1Geno>/Cd3e<tm1.1Geno> PMID:23267019; Cd3e<m2Btlr>/Cd3e<m2Btlr>
- Cd3g (CD3 antigen, gamma polypeptide): Cd3g<tm1Amk>/Cd3g<tm1Amk> PMID:11160319
- Cd4 (CD4 antigen): Cd4<tm1Jrp>/Cd4<tm1Jrp> PMID:9551897
- Cd40lg (CD40 ligand): Cd40lg<tm1Flv>/Cd40lg<tm1Flv> PMID:7882172
- Cd79a (CD79A antigen (immunoglobulin-associated alpha)): Cd79a<tm2Pld>/Cd79a<tm2Pld> PMID:12097390
- Cdk6 (cyclin dependent kinase 6): Cdk6<tm1Phin>/Cdk6<tm1Phin> PMID:19155308; Cdk6<tm2.1Phin>/Cdk6<tm2.1Phin> PMID:21508411; Cdk6<tm3.1Phin>/Cdk6<tm3.1Phin> PMID:21508411; 1 more
- Ciita (class II transactivator): Ciita<tm1Ccum>/Ciita<tm1Ccum> PMID:9164958; Ciita<tm1Ccum>/Ciita<tm1Ccum> PMID:10201997
- Ctla4 (cytotoxic T-lymphocyte-associated protein 4): Ctla4<tm1Shr>/Ctla4<tm1Shr> PMID:7584144
- Ctsl (cathepsin L): Ctsl<m1Btlr>/Ctsl<m1Btlr>
- Cux1 (cut-like homeobox 1): Cux1<tm1Rhsc>/Cux1<tm1Rhsc> PMID:11739170
- Cxcr4 (C-X-C motif chemokine receptor 4): Cxcr4<tm1Tng>/Cxcr4<tm1Tng> PMID:12707343
- Dck (deoxycytidine kinase): Dck<tm1.1Radu>/Dck<tm1.1Radu> PMID:20080663; Dck<memi>/Dck<memi> PMID:22407915
- Dh (dominant hemimelia): Dh/Dh<+> PMID:194980
- Dock8 (dedicator of cytokinesis 8): Dock8<m4Btlr>/Dock8<m4Btlr>
- E2f2 (E2F transcription factor 2): E2f2<tm1Zubi>/E2f2<tm1Zubi> PMID:11754817
- Elf4 (E74 like ETS transcription factor 4): Elf4<tm1Nim>/Elf4<tm1Nim> PMID:12387738
- Fas (Fas cell surface death receptor): Fas<lpr-cg>/Fas<lpr-cg> PMID:2406366
- Fasl (Fas ligand): Fasl<gld>/Fasl<gld> PMID:3009614
- Fbxo7 (F-box protein 7): Fbxo7<tm1a(EUCOMM)Wtsi>/Fbxo7<tm1a(EUCOMM)Wtsi> PMID:30840666
- Foxn1 (forkhead box N1): Foxn1<tm1Nrm>/Foxn1<tm1Nrm> PMID:14528302
- Foxp3 (forkhead box P3): Foxp3<tm1.1Ayr>/Foxp3<tm1.1Ayr> PMID:17353370; Foxp3<tm5.2Ayr>/Foxp3<tm5.2Ayr> PMID:20072126
- Gata3 (GATA binding protein 3): Gata3<tm2Jeng>/Gata3<tm2Jeng> PMID:19934022
- Gfi1 (growth factor independent 1 transcription repressor): Gfi1<tm1Tmo>/Gfi1<tm1Tmo> PMID:11810106; Gfi1<tm2Tmo>/Gfi1<tm2Tmo> PMID:15252036; Gfi1<tm4Tmo>/Gfi1<tm4Tmo> PMID:16397623
- H2 (histocompatibility-2, MHC): H2<d>/H2<d> PMID:16423048; H2<b>/H2<d> PMID:16423048
- H2-Ab1 (histocompatibility 2, class II antigen A, beta 1): H2-Ab1<b-tm1.1Jssh>/H2-Ab1<b-tm1.1Jssh> PMID:23712430
- Havcr1 (hepatitis A virus cellular receptor 1): Havcr1<tm1Kuch>/Havcr1<tm1Kuch> PMID:22773818
- Hnrnpll (heterogeneous nuclear ribonucleoprotein L-like): Hnrnpll<thdr>/Hnrnpll<thdr> PMID:19100700
- Icos (inducible T cell co-stimulator): Icos<tm1Shr>/Icos<tm1Shr> PMID:11343122
- Icosl (icos ligand): Icosl<tm1Cdon>/Icosl<tm1Cdon> PMID:14615582
- Id3 (inhibitor of DNA binding 3): Id3<tm1Cmu>/Id3<tm1Cmu> PMID:10661402; Id3<tm1Zhu>/Id3<tm1Zhu> PMID:17622570
- Igh (immunoglobulin heavy chain complex): Igh<tm1(PAX5)Mbu>/Igh<tm1(PAX5)Mbu> PMID:16968900; Igh<tm1(PAX5)Mbu>/Igh<+> PMID:16968900
- Ikzf1 (IKAROS family zinc finger 1): Ikzf1<plstc>/Ikzf1<+> PMID:12871645; Ikzf1<tm1(Pax5)Mbu>/Ikzf1<tm1(Pax5)Mbu> PMID:12479824; Ikzf1<tm2Kge>/Ikzf1<tm2Kge> PMID:24013668; 2 more
- Il21 (interleukin 21): Il21<tm1Lex>/Il21<tm1Lex> PMID:17581589
- Il5ra (interleukin 5 receptor, alpha): Il5ra<tm1Ktk>/Il5ra<tm1Ktk> PMID:8630733
- Il6 (interleukin 6): Il6<tm1Kopf>/Il6<tm1Kopf> PMID:8127368
- Il6st (interleukin 6 signal transducer): Il6st<tm1Wme>/Il6st<tm1Wme> PMID:9815272
- Il7r (interleukin 7 receptor): Il7r<tm1Imx>/Il7r<tm1Imx> PMID:17325202; Il7r<tm1Abra>/Il7r<tm1Abra> PMID:17325202
- Inpp5d (inositol polyphosphate-5-phosphatase D): Inpp5d<m5Btlr>/Inpp5d<m5Btlr>
- Irak3 (interleukin-1 receptor-associated kinase 3): Irak3<tm1Flv>/Irak3<tm1Flv> PMID:24696448
- Itgb2 (integrin beta 2): Itgb2<M4Btlr>/Itgb2<M4Btlr>
- Jak1 (Janus kinase 1): Jak1<tm1Rds>/Jak1<tm1Rds> PMID:9590172
- Jak3 (Janus kinase 3): Jak3<tm1Ljb>/Jak3<tm1Ljb> PMID:11034372
- Kdelr1 (KDEL (Lys-Asp-Glu-Leu) endoplasmic reticulum protein retention receptor 1): Kdelr1<m1Btlr>/Kdelr1<m1Btlr> PMID:26438836
- Kit (Kit proto-oncogene receptor tyrosine kinase): Kit<W-vkd>/Kit<W-vkd> PMID:12354381; Kit<tm3.1Bsm>/Kit<tm3.1Bsm> PMID:15024050
- Lat (linker for activation of T cells): Lat<tm2.1Lov>/Lat<tm2.1Lov> PMID:11457888; Lat<tm1.1Lov>/Lat<tm1.1Lov> PMID:12065840; Lat<tm1Bpay>/Lat<tm1Bpay> PMID:12871507
- Lck (lck proto-oncogene, Src family tyrosine kinase): Lck<tm1Dbs>/Lck<tm1Dbs> PMID:16923964; Lck<tm1Mak>/Lck<tm1Mak> PMID:9725213
- Lcp2 (lymphocyte cytosolic protein 2): Lcp2<tm1.1Wz>/Lcp2<tm1.1Wz> PMID:19401562
- Lig4 (ligase IV, DNA, ATP-dependent): Lig4<tm1Fwa>/Lig4<tm1Fwa> PMID:10911993; Lig4<tm2.1Fwa>/Lig4<tm2.1Fwa> PMID:20133615
- Lmbr1l (limb region 1 like): Lmbr1l<m1Btlr>/Lmbr1l<m1Btlr> PMID:31073040
- Lrrc8a (leucine rich repeat containing 8A VRAC subunit A): Lrrc8a<tm1.1Geha>/Lrrc8a<tm1.1Geha> PMID:24752297
- Lyl1 (lymphoblastomic leukemia 1): Lyl1<tm1Fsky>/Lyl1<tm1Fsky> PMID:16514064
- Malt1 (MALT1 paracaspase): Malt1<tm1Vmd>/Malt1<tm1Vmd> PMID:14576442
- Marchf1 (membrane associated ring-CH-type finger 1): Marchf1<tm1.1Sish>/Marchf1<tm1.1Sish> PMID:23712430
- Mirc14: Mirc14<tm1.1Ankr>/Mirc14<tm1.1Ankr> PMID:23589855; Mirc14<tm1.2Flv>/Mirc14<tm1.2Flv> PMID:23623381
- Mmp19 (matrix metallopeptidase 19): Mmp19<tm1Rase>/Mmp19<tm1Rase> PMID:18523579
- Myb (Myb proto-oncogene, transcription factor): Myb<tm1Jof>/Myb<tm1Jof> PMID:12941699; Myb<tm1Jof>/Myb<tm1Ssp> PMID:12941699
- Nfkb2 (nuclear factor of kappa light polypeptide gene enhancer in B cells 2, p49/p100): Nfkb2<Lym1>/Nfkb2<Lym1> PMID:18025196; Nfkb2<m3Btlr>/Nfkb2<m3Btlr>
- Notch1 (notch 1): Notch1<tm2Pst>/Notch1<tm2Pst> PMID:18227520
- Nudcd3 (NudC domain containing 3): Nudcd3<em1(IMPC)Wtsi>/Nudcd3<em1(IMPC)Wtsi> PMID:38787962
- Pgm3 (phosphoglucomutase 3): Pgm3<Gt(W037B08)Wrst>/Pgm3<mld1> PMID:17548465
- Phf20 (PHD finger protein 20): Phf20<Gt(XN131)Byg>/Phf20<Gt(XN131)Byg> PMID:22072714
- Pik3cg (phosphatidylinositol-4,5-bisphosphate 3-kinase catalytic subunit gamma): Pik3cg<tm1Pngr>/Pik3cg<tm1Pngr> PMID:10669416
- Pole4 (polymerase (DNA-directed), epsilon 4 (p12 subunit)): Pole4<tm1(KOMP)Vlcg>/Pole4<tm1(KOMP)Vlcg> PMID:29754823
- Ppp3cb (protein phosphatase 3, catalytic subunit, beta isoform): Ppp3cb<tm1Jmk>/Ppp3cb<tm1Jmk> PMID:12091710
- Prkdc (protein kinase, DNA activated, catalytic polypeptide): Prkdc<tm1Get>/Prkdc<tm1Get> PMID:9768755; Prkdc<m18Btlr>/Prkdc<m18Btlr>; Prkdc<m19Btlr>/Prkdc<m19Btlr>
- Psmb11 (proteasome (prosome, macropain) subunit, beta type, 11): Psmb11<tm1(Psmb8)Khog>/Psmb11<tm1(Psmb8)Khog> PMID:23569244
- Ptcra (pre T cell antigen receptor alpha): Ptcra<tm1Bjf>/Ptcra<+>
- Ptpn2 (protein tyrosine phosphatase, non-receptor type 2): Ptpn2<tm1Mtr>/Ptpn2<tm1Mtr> PMID:22590589; Ptpn2<tm2.1Ttig>/Ptpn2<tm2.1Ttig> PMID:22590589
- Ptpn22 (protein tyrosine phosphatase, non-receptor type 22 (lymphoid)): Ptpn22<tm1.1Draw>/Ptpn22<tm1.1Draw> PMID:23619366
- Ptpn6 (protein tyrosine phosphatase, non-receptor type 6): Ptpn6<m6Btlr>/Ptpn6<m6Btlr>; Ptpn6<m7Btlr>/Ptpn6<m7Btlr>
- Ptpn9 (protein tyrosine phosphatase, non-receptor type 9): Ptpn9<tm1Dny>/Ptpn9<tm1Dny> PMID:16330817
- Ptprc (protein tyrosine phosphatase receptor type C): Ptprc<tm1Holm>/Ptprc<tm1Holm> PMID:8666928; Ptprc<tm1Tyb>/Ptprc<tm1Tyb> PMID:10508267; Ptprc<ltng>/Ptprc<ltng> PMID:20346773; 2 more
- Rag1 (recombination activating 1): Rag1<tm1Mom>/Rag1<tm1Mom> PMID:1547488; Rag1<tm1Fwa>/Rag1<tm1Fwa> PMID:14581608; Rag1<tm1Jsek>/Rag1<+> PMID:19126872; 1 more
- Rasgrp1 (RAS guanyl releasing protein 1): Rasgrp1<m1Anu>/Rasgrp1<m1Anu>; Rasgrp1<tm1.1Wz>/Rasgrp1<tm1.1Wz> PMID:22719950
- Rc3h1 (RING CCCH (C3H) domains 1): Rc3h1<san>/Rc3h1<san> PMID:15917799
- Rel (Rel proto-oncogene, NFKB subunit): Rel<M2Btlr>/Rel<M2Btlr>
- Rorc (RAR-related orphan receptor gamma): Rorc<tm1Litt>/Rorc<tm1Litt> PMID:17882258
- Rpl22 (ribosomal protein L22): Rpl22<Gt(GST000137)Lex>/Rpl22<Gt(GST000137)Lex> PMID:17555992
- Runx1 (runt related transcription factor 1): Runx1<tm1Yg>/Runx1<tm1Yg> PMID:17626615
- Satb1 (special AT-rich sequence binding protein 1): Satb1<tm1Kos>/Satb1<tm1Kos> PMID:10716941
- Sit1 (suppression inducing transmembrane adaptor 1): Sit1<tm1Lsmn>/Sit1<tm1Lsmn> PMID:16107703
- Skint1 (selection and upkeep of intraepithelial T cells 1): Skint1<m1Tac>/Skint1<m1Tac> PMID:18408721
- Snai2 (snail family zinc finger 2): Snai2<tm2Grid>/Snai2<tm2Grid> PMID:12149208
- Socs1 (suppressor of cytokine signaling 1): Socs1<tm1Jni>/Socs1<tm1Jni> PMID:10490100
- Spi1 (Spi-1 proto-oncogene): Spi1<tm1Sing>/Spi1<tm1Sing> PMID:8079170; Spi1<tm1Ram>/Spi1<tm1Ram> PMID:8896458
- Stat1 (signal transducer and activator of transcription 1): Stat1<m5Btlr>/Stat1<m5Btlr>
- Stat2 (signal transducer and activator of transcription 2): Stat2<tm1Shnd>/Stat2<tm1Shnd> PMID:11163195
- Stk4 (serine/threonine kinase 4): Stk4<Gt(AJ0315)Wtsi>/Stk4<Gt(AJ0315)Wtsi> PMID:19073936; Stk4<m5Btlr>/Stk4<m5Btlr>
- Tcf12 (transcription factor 12): Tcf12<tm2Zhu>/Tcf12<tm2Zhu> PMID:10958665
- Tcf4 (transcription factor 4): Tcf4<tm1.1Hmb>/Tcf4<tm1.1Hmb> PMID:18384878
- Tcf7 (transcription factor 7, T cell specific): Tcf7<tm1Cle>/Tcf7<tm1Cle> PMID:7870176
- Tcra-J (T cell receptor alpha, joining region): Tcra-J<tm1Jpdv>/Tcra-J<tm1Jpdv> PMID:8885866; Tcra-J<tm1Slek>/Tcra-J<tm1Slek> PMID:16186502; Tcra-J<tm3.1Krg>/Tcra-J<tm3.1Krg> PMID:17882258
- Tespa1 (thymocyte expressed, positive selection associated 1): Tespa1<tm1Smoc>/Tespa1<tm1Smoc> PMID:22561606
- Tfap4 (transcription factor AP4): Tfap4<tm1.1Litt>/Tfap4<tm1.1Litt> PMID:21873191
- Themis (thymocyte selection associated): Themis<tm1Lov>/Themis<tm1Lov> PMID:19597498; Themis<Spotr>/Themis<Spotr> PMID:19620281; Themis<tm1Hasu>/Themis<tm1Hasu> PMID:19805304; 1 more
- Traf3ip3 (TRAF3 interacting protein 3): Traf3ip3<tm1b(KOMP)Wtsi>/Traf3ip3<tm1b(KOMP)Wtsi> PMID:26195727
- Trbv13-2 (T cell receptor beta, variable 13-2): Trbv13-2<tm1(CD2)Zhu>/Trbv13-2<tm1(CD2)Zhu> PMID:17410206
- Trp53bp1 (transformation related protein 53 binding protein 1): Trp53bp1<Gt(OST94324)Lex>/Trp53bp1<Gt(OST94324)Lex> PMID:12578828
- Tyk2 (tyrosine kinase 2): Tyk2<tm1Shmd>/Tyk2<tm1Shmd> PMID:11070174
- Vav1 (vav guanine nucleotide exchange factor 1): Vav1<tm2Bbd>/Vav1<tm2Bbd> PMID:9601639; Vav1<M4Btlr>/Vav1<M4Btlr>
- Xrcc5 (X-ray repair complementing 5): Xrcc5<m1Btlr>/Xrcc5<m1Btlr>
- Xrcc6 (X-ray repair cross complementing 6): Xrcc6<tm1Fwa>/Xrcc6<tm1Fwa> PMID:9390689
- Zap70 (zeta-chain (TCR) associated protein kinase): Zap70<tm1Weis>/Zap70<tm1Weis> PMID:9794398; Zap70<m1Saka>/Zap70<m1Saka> PMID:14647385; Zap70<m6Hefl>/Zap70<m6Hefl> PMID:17767948
- Zbtb1 (zinc finger and BTB domain containing 1): Zbtb1<m1Btlr>/Zbtb1<m1Btlr> PMID:22201126
- Zbtb7b (zinc finger and BTB domain containing 7B): Zbtb7b<tm1.1Rbo>/Zbtb7b<tm1.1Rbo> PMID:18776904
- Zeb1 (zinc finger E-box binding homeobox 1): Zeb1<tm1Yhi>/Zeb1<tm1Yhi> PMID:9126927
- Zfp335 (zinc finger protein 335): Zfp335<blt>/Zfp335<blt> PMID:25343476

Further genes annotated to more specific terms (178):
Pax1 Tnfrsf25 Mtor Stat6 Clec4n Ptger1 Ctse Rftn1 Pknox1 Prkcq Cd74 Rhoh Stat4 C3ar1 Tnfsf11 Rnf8 Tcrd Ccl21a Ncaph2 Esr1 Tsil Kat6a Stat5b Nod2 Rad50
Il2 Tcrb Snrnp40 Sirt6 Tbata Cd7 Tle4 Twsg1 Arhgap45 Fos Cd5 Psme3 Pnp Lama2 Nhej1 Sgpl1 Dnajc11 Cd59a Il13 Asah1 Prkch H2-DMa Tcrd-V1 Stk17b Ifngr2
Gimap5 Was Bcl2l11 Itpkb Tnfsf12 St14 Il15 Tslp Hivep3 Il17ra Map4k3 Slc1a5 Bhlhe40 Nfatc1 Gpr15 Nfkbie Kmt2e Immp2l Tap1 Carm1 Cd83 Nfkbia Cd1d1 Slc39a3 Cbx2
Bhlhe41 Tsc22d3 Mdm2 Grap2 Klf13 Sla Mapk8 Ewsr1 Pla2g6 Parl Cd274 Ctsd Tcra Il2rb Msi2 Copa Arid5b Tpp2 Hax1 Bmi1 Elk4 E2f1 Aktip Il23r Tox2
Il27 Pole3 Cish Col10a1 Ccnd3 Dsg3 Ccnb2 Ikbkb Batf Tdp2 Rag2 Gpr174 Sema4a Runx3 Tcrg Ets1 Cd8a Rela Maml1 Mcl1 1700016L21Rik Il4 Fyn Htra2 Rnf168
Zfp35 Sash3 Il21r Kitl Tnfsf10 Cd8b1 Ccr6 Dock2 Syk Mir155 Flt3l Cdkn2a Ruvbl2 Asxl1 Mapk9 Polg Tox Dnmt3b Tbx21 Tet2 Unc93b1 Irf4 Dclre1c Itk Jag2
Tcf3 Nckap1l Gadd45b Lrfn2 Hells Cd3d E2f4 Cyld Cacnb4 Ncor1 Mapk14 Rsad2 Tnfrsf11a Ackr4 Myc Il2rg Pgap3 Traf2 Pcsk1 Irf1 Mcm4 Pdia6 Nlk Cd5l Gadd45g
Traf3 Gt(ROSA)26Sor Smad3

Phenotype: abnormal T cell differentiation
atypical production of or inability to produce mature T cells, and/or accumulation of T cell precursors
Identifier: MP:0002145
Synonyms: abnormal T cell development; abnormal T cell maturation; abnormal T cell morphology/development; abnormal T lymphocyte development; abnormal T-cell development; abnormal T-cell maturation
Parent terms: is a abnormal lymphopoiesis; is a abnormal T cell morphology
Child terms with annotated genes: arrested T cell differentiation (32); abnormal double-negative T cell morphology (116); abnormal double-positive T cell morphology (143); abnormal T cell selection (26); abnormal CD4-positive T cell differentiation (71); abnormal CD8-positive, alpha-beta T cell differentiation (36); abnormal gamma-delta T cell differentiation (9); abnormal T cell receptor V(D)J recombination (18); abnormal T-helper 17 cell differentiation (6)
